# PD228469

Organism: Homo sapiens
Source: Probes & Drugs

Targets (4):
- ALDH1A1 (aldehyde dehydrogenase 1 family member A1): biochemical pActivity 5.1
- KMT2A (lysine methyltransferase 2A): biochemical pActivity 4.7
- MEN1 (menin 1): biochemical pActivity 4.7
- RORC (RAR related orphan receptor C): biochemical pActivity 5.4
